Set: Wnt-activated receptor activity (GO:0042813)
Species: Caenorhabditis elegans
Database: WormEnrichr library Coexpression Predicted GO Molecular Function 2018
Set type: genes predicted for the term from their co-expression with genes already linked to it

Genes (200):
dma-1 peb-1 lgc-27 rgl-1 ttr-52 T09F5.1 lim-4 pop-1 sfrp-1 wts-1 mig-10 sup-12 ptp-3 Y67D8C.9 let-19 mig-2 cst-1 bbs-1 hlh-4 nhx-1 egl-38 mel-11 set-16 goa-1 cht-1
efn-4 epc-1 sam-10 osg-1 madd-2 grdn-1 dep-1 vab-15 rrc-1 daf-19 gldi-4 inx-3 syg-2 atf-2 snf-1 jmjd-3.1 sym-2 pdi-2 ugt-52 pha-4 cbp-1 lev-8 W05H12.2 pbrm-1 ife-4
rga-2 C17H11.6 dlg-1 mig-1 osm-5 fax-1 R03E9.2 eya-1 sor-1 mls-2 sox-2 W03F9.4 magi-1 cwn-2 pros-1 nstp-3 nhr-43 plr-1 nhr-25 nsy-4 nab-1 aat-3 asd-2 hmp-1 lin-17
ldb-1 atgp-1 let-526 vab-1 hlh-14 egl-30 unc-115 pkn-1 hlh-6 hbl-1 clhm-1 strm-1 Y105E8B.9 alg-2 aqp-2 unc-129 pha-2 ham-1 dyf-18 R09E10.5 unc-3 cwn-1 pptr-1 str-173 unc-5
pat-9 ceh-27 ceh-31 tbb-4 tap-1 atg-4.1 wdr-60 egl-46 ugt-50 pmk-3 T05A7.11 ces-1 ceh-22 cdc-25.2 rabr-1 mps-2 Y71F9AR.2 elt-1 gap-2 rab-28 F48F7.3 efn-2 ceh-36 cam-1 csk-1
rho-1 ugt-57 F14B4.1 ceh-34 hmg-1.2 unc-86 unc-130 klp-20 rga-9 inx-12 ceh-32 ceh-20 cfz-2 rhgf-2 alg-1 lit-1 lin-28 mbk-2 mig-17 elt-6 ebp-1 scpl-3 egl-27 cpd-2 atf-8
cest-16 unc-120 inx-2 lgc-20 B0198.3 hst-3.2 unc-39 pitr-6 C56E6.2 T04G9.4 syd-9 aqp-12 zfp-1 atf-6 ric-19 chd-3 bro-1 kap-1 aptf-1 marc-4 ceh-48 sup-26 unc-30 alr-1 src-1
hlh-15 abch-1 exc-4 ttyh-1 F47G4.4 twk-11 mig-15 hrpa-1 ceh-30 mec-8 cest-17 dsh-1 ceh-37 dpy-27 nono-1 hda-11 erd-2.1 twf-2 lgl-1 syd-2 ebax-1 ptrn-1 bus-17 ttx-1 let-418
